# MP_BRAIN_ISCHEMIA

Organism: Mus musculus
Source: MSigDB 2026.2.Mm, Mammalian Phenotype Ontology

inadequate blood flow to a region of the brain that may lead to cerebral infarction

Members (7):
Cav1, Cd47, Cfh, Flvcr2, Gpx1, Tlr2, Tlr4

Exact source: MP:0006080
